Lipid Translocation (GO:0034204)
Homo sapiens, Enrichr library GO Biological Process 2026

Set type: genes annotated to a Gene Ontology biological process
Resource: http://www.geneontology.org/

Genes (28):
- ABCA1 (ATP binding cassette subfamily A member 1)
- ABCA4 (ATP binding cassette subfamily A member 4)
- ABCA7 (ATP binding cassette subfamily A member 7)
- ABCB1 (ATP binding cassette subfamily B member 1)
- ABCB4 (ATP binding cassette subfamily B member 4)
- ABCC1 (ATP binding cassette subfamily C member 1 (ABCC1 blood group))
- ANO3 (anoctamin 3)
- ANO4 (anoctamin 4)
- ANO5 (anoctamin 5)
- ATP10A (ATPase phospholipid transporting 10A (putative))
- ATP10B (ATPase phospholipid transporting 10B (putative))
- ATP10D (ATPase phospholipid transporting 10D (putative))
- ATP11A (ATPase phospholipid transporting 11A)
- ATP11B (ATPase phospholipid transporting 11B (putative))
- ATP11C (ATPase phospholipid transporting 11C (ATP11C blood group))
- ATP8A1 (ATPase phospholipid transporting 8A1)
- ATP8A2 (ATPase phospholipid transporting 8A2)
- ATP8B1 (ATPase phospholipid transporting 8B1)
- ATP8B2 (ATPase phospholipid transporting 8B2)
- ATP8B3 (ATPase phospholipid transporting 8B3)
- ATP8B4 (ATPase phospholipid transporting 8B4 (putative))
- ATP9A (ATPase phospholipid transporting 9A)
- ATP9B (ATPase phospholipid transporting 9B)
- CDC50A (cell division cycle 50 P4-ATPase accessory subunit A)
- CDC50B (cell division cycle 50 P4-ATPase accessory subunit B)
- RFT1 (RFT1 glycolipid translocator homolog)
- SLC66A2 (solute carrier family 66 member 2)
- VDAC2 (voltage dependent anion channel 2)
